# Migratory Langerhans Cell Skin Human

Organism: Homo sapiens
Source: Enrichr library CellMarker 2024
Set type: marker genes of a cell type
Resource: http://bio-bigdata.hrbmu.edu.cn/CellMarker/

Genes (9):
- CCL22 (C-C motif chemokine ligand 22)
- CCR7 (C-C motif chemokine receptor 7)
- CD40 (CD40 molecule)
- CD83 (CD83 molecule)
- CLPTM1 (CLPTM1 regulator of GABA type A receptor forward trafficking)
- IDO1 (indoleamine 2,3-dioxygenase 1)
- IL7R (interleukin 7 receptor)
- IRF4 (interferon regulatory factor 4)
- NUB1 (negative regulator of ubiquitin like proteins 1)
